microRNA: mmu-miR-7048-5p
Species: Mus musculus
Database: DIANA-TarBase v9

Targets supported by HITS-CLIP (1):
- Vasp (vasodilator-stimulated phosphoprotein)
